GO term: phytanate-CoA ligase activity
Species: Macaca mulatta
Database: Gene Ontology annotations
Description: Catalysis of the reaction: ATP + CoA + phytanate = AMP + diphosphate + H+ + phytanoyl-CoA.
Identifier: GO:0050197
Parent terms: is a CoA-ligase activity
Aspect: molecular function
Evidence codes: IEA electronic annotation

Genes annotated directly (1):
- SLC27A2 (solute carrier family 27 member 2): enables, IEA
